SNAI2 (snail family transcriptional repressor 2)
Homo sapiens, ChEA3 tissue library, pancreas

Content: genes co-expressed with the factor in samples of this tissue

Co-expressed genes (300):
NID2, WNT5A, EDNRA, AC073621.2, SRPX, TGFBI, ADAMTS12, SRPX2, TNFAIP6, COL6A3, GLIPR1, P4HA3, TSLP, PDE1A, CTHRC1, TMEM100, GFPT2, SERPINE1, CTSL, FAM228A, ARF4, TCF21, PRR16, RRAGA, LUM,
CCN4, NLRP10, HAS2, TECTB, TIMP4, HSD11B1, RAI14, ARPC2, ATXN10, PAMR1, PAPPA, VSTM4, SPARC, TBX3, TYRP1, CHSY3, PDGFRB, SCARA3, SYPL1, CALU, COL15A1, PALM2AKAP2, CPA3, PRRX1, OLFML1,
IL36G, NRP1, CAMK1G, OSTC, GOSR2, FMOD, DCN, SUCLA2, DNAJB4, COL12A1, BCHE, TSLIG3A, IGFBP3, AP2M1, RP11-345F18.1, INSIG2, PAG1, FBN1, CCDC3, YIPF5, ADAM12, RP11-69M1.1, MAGEA11, PPP1R7, HHIP,
HAND1, MAGEC2, RPL36P18, P4HA2, SPOCK1, FOXR2, CDH11, RP11-167P23.4, MAGEA12, CSAG1, APEX1, RALA, ACVR1, FKBP7, LAMA2, XXBAC-BPGBPG34I8.1, SMIM30, RPN2, OR51B4, GMPR2, LCE2A, KLF17P2, TTC39CP1, CNIH1, COL4A1,
SDCBP, THBS1, NUDT10, AWAT2, MMP10, FERMT2, DRP2, LAMA4, KRT6A, COL5A3, SAMM50, LOX, NKX2-6, IGFBP4, RAB38, EMC2, ANO10, EEF1GP7, ZNF521, DLD, RERG, GREM1, DACT1, RP11-672A2.7, PCNAP1,
PPP4R3C, GNG12, TRPA1, RPL7P2, CHSY1, RP11-767C4.1, ANXA5, OXCT1, PSMC5, PROK1, SHISA3, CD59, LDHAL6DP, RPL31P40, PRELID3BP8, SMIM43, SMIM3, OR1AA1P, TM2D2, INHBA, EIF2B1, KCNS3, ESM1, DDX1, MARK2P12,
SLAMF9, SERINC3, RP11-707G14.8, PDCD1LG2, C8orf48, KDELR3, LHFPL2, PPIC, RP11-166J5.1, INSYN2B, KRT5, TOR1A, TCEAL8, PLAA, GPR176, CTD-2049O17.1, FAT1P1, KB-1562D12.3, OR2M4, ITGA5, MTND4P8, RP11-72K17.1, RHOXF1P2, CD248, TIMP3,
SRP68, FAS, MANBAL, TSHZ3, SGCB, ADORA2BP1, ZBTB38, RPL32P35, OFD1P5Y, CNPY4, CTD-2517O10.5, BRK1, SSR2, MMUT, CLDND1, ARB2BP, FAM180A, NFE2L2, LA16C-306E5.2, RP11-557C9.1, EIF4E2, RPS17P14, HAND2, ENPEP, TCEAL7,
TERT, PABIR1, OR10G4, DUSP10, CTC-429P9.4, MESTP3, AP000705.6, SCPEP1, SOSTDC1, RPS7P12, FRMD6, KRTAP7-1, RP11-475C16.1, HEYL, RP11-673E1.3, FGF10, CTD-2132N18.3, AMOTL1, ZNF22, IFNAR1, CLCA4, ARL2BP, GTF2E2, MKRN2, PITPNB,
RP11-478B11.2, DRG1, ENOX2, ESD, DPH3, PLPBP, PLRG1, TGFB3, RP11-697E23.1, RP11-224O19.4, RP11-432M8.8, BRMS1L, PLAC1, KITLG, PJA1, THBS2, RP1-6P5.2, HTRA1, RP11-468E2.1, MRAS, BST2, PGM2, FOXS1, SHQ1, S100A2,
SPRR2D, RP11-781P14.3, FDFT1, KRT75, PLPP3, INPP1, COL3A1, RP13-644M16.2, INTS12, FGF7, DSE, LAMC1, RP11-320N7.1, TMEM230, EVA1A, SPRR2F, AP5M1, PCDH18, SSU72L2, ITGA2, TRMT10A, RPL22L1, FHL5, SPON1, SNRPD3,
CTB-60B18.15, RP11-277J24.1, ADGRL4, KCTD10, TINF2, GAGE12F, GAGE12G, RP11-40G16.1, HIF1A, GBA1, SERPINB2, TOMM34, ITGA1, PPM1AP1, OR6C65, CREG1, GPX8, B3GNTL1P1, MRPL42P6, MTND6P17, RPSAP40, RECK, MSC, SUPT4H1, ALDH1L2
